GO term: (2E)-enoyl-CoA hydratase activity
Species: Homo sapiens
Database: Gene Ontology annotations
Description: Catalysis of the reaction: a (3R)-3-hydroxyacyl-CoA = a (2E)-enoyl-CoA + H2O.
Identifier: GO:0080023
Synonyms: (3R)-3-hydroxyacyl-CoA dehydratase activity; 3R-hydroxyacyl-CoA dehydratase activity
Parent terms: is a 3-hydroxyacyl-CoA dehydratase activity
Child terms with annotated genes: very-long-chain (3R)-3-hydroxyacyl-CoA dehydratase activity (5)
Aspect: molecular function
Evidence codes: IEA electronic annotation

Genes annotated directly: enables, IEA (5):
HACD1 HACD2 HACD3 HACD4 HSD17B4
